# semi-lunar valve development (GO:1905314)

Organism: Rattus norvegicus
Source: miEAA, GO Annotations indirect mature

microRNAs (2):
- rno-miR-494-3p
- rno-miR-99a-5p
